Disease: reducing body myopathy 1B
Species: Mus musculus
Database: Alliance of Genome Resources disease annotations
Description: A myopathy that is characterized by by the presence of intracytoplasmic inclusion bodies strongly stained by menadione-linked alpha-glycerophosphate dehydrogenase in the absence of substrate, alpha-glycerophosphate, with late childhood or adult onset, and that has material basis in mutation in the FHL1 gene on chromosome Xq26.
Identifier: DOID:0080687
Synonyms: RBMX1B; REDUCING BODY MYOPATHY, X-LINKED 1B, WITH LATE CHILDHOOD OR ADULT ONSET; reducing body myopathy, X-linked, childhood-onset
Parent terms: is a X-linked monogenic disease; is a Reducing Body Myopathies
Evidence codes: IEA electronic annotation

Associated genes (1):
- Fhl1 (four and a half LIM domains 1): implicated via orthology, IEA based on FHL1 (Hsa)
